# MP_IMPAIRED_SKELETAL_MUSCLE_CONTRACTILITY

Organism: Mus musculus
Source: MSigDB 2026.2.Mm, Mammalian Phenotype Ontology

inability or reduced ability of the skeletal muscle to shorten or to develop increased tension

Members (46):
- Actmap (actin maturation protease)
- Ank1 (ankyrin 1, erythroid)
- Ark2n (arkadia (RNF111) N-terminal like PKA signaling regulator 2N)
- Atp2a1 (ATPase, Ca++ transporting, cardiac muscle, fast twitch 1)
- Cacna1s (calcium channel, voltage-dependent, L type, alpha 1S subunit)
- Cacnb1 (calcium channel, voltage-dependent, beta 1 subunit)
- Casq1 (calsequestrin 1)
- Chrne (cholinergic receptor, nicotinic, epsilon polypeptide)
- Cisd2 (CDGSH iron sulfur domain 2)
- Ckm (creatine kinase, muscle)
- Clcn1 (chloride channel, voltage-sensitive 1)
- Col6a1 (collagen, type VI, alpha 1)
- Col6a3 (collagen, type VI, alpha 3)
- Des (desmin)
- Dmd (dystrophin, muscular dystrophy)
- Dmpk (dystrophia myotonica-protein kinase)
- Dnajb4 (DnaJ heat shock protein family (Hsp40) member B4)
- Dst (dystonin)
- Foxj3 (forkhead box J3)
- Gt(ROSA)26Sor (gene trap ROSA 26, Philippe Soriano)
- Jph1 (junctophilin 1)
- Kcnj11 (potassium inwardly rectifying channel, subfamily J, member 11)
- Klhl40 (kelch-like 40)
- Ky (kyphoscoliosis peptidase)
- Limch1 (LIM and calponin homology domains 1)
- Map4 (microtubule-associated protein 4)
- Mstn (myostatin)
- Mtmr14 (myotubularin related protein 14)
- Mybpc2 (myosin binding protein C, fast-type)
- Myh1 (myosin, heavy polypeptide 1, skeletal muscle, adult)
- Myh4 (myosin, heavy polypeptide 4, skeletal muscle)
- Mylk2 (myosin, light polypeptide kinase 2, skeletal muscle)
- Neb (nebulin)
- Nos1 (nitric oxide synthase 1, neuronal)
- Pdk2 (pyruvate dehydrogenase kinase, isoenzyme 2)
- Ryr1 (ryanodine receptor 1, skeletal muscle)
- Scn4a (sodium channel, voltage-gated, type IV, alpha)
- Sgca (sarcoglycan, alpha (dystrophin-associated glycoprotein))
- Sgcg (sarcoglycan, gamma (dystrophin-associated glycoprotein))
- Slc2a4 (solute carrier family 2 (facilitated glucose transporter), member 4)
- Srl (sarcalumenin)
- Stac3 (SH3 and cysteine rich domain 3)
- Sync (syncoilin)
- Sypl2 (synaptophysin like 2)
- Trim72 (tripartite motif-containing 72)
- Ttn (titin)

Exact source: MP:0002841
